Gene list: NLRP5
Species: Homo sapiens
Database: Harmonizome dataset Pathway Commons Protein-Protein Interactions
Description: NLR family, pyrin domain containing 5. The protein encoded by this gene belongs to the NALP protein family. Members of the NALP protein family typically contain a NACHT domain, a NACHT-associated domain (NAD), a C-terminal leucine-rich repeat (LRR) region, and an N-terminal pyrin domain (PYD). Expression of this gene is restricted to the oocyte. A mouse gene that encodes a maternal oocyte protein, similar to this encoded protein, is required for normal early embryogenesis. [provided by RefSeq, Jul 2008] (NCBI Entrez Gene Database, 126206)
Link: http://www.ncbi.nlm.nih.gov/gene/126206
Set type: interacting protein
Association: protein-protein associations from low-throughput or high-throughput protein-protein interaction data
Measurement: association by data aggregation

Genes (1):
UBC
